Organism: Homo sapiens
Source: DISEASES (Jensen lab), knowledge channel; confidence from 1 to 5

Genes annotated directly (1):
- FGFR3 (fibroblast growth factor receptor 3): confidence 5, MedlinePlus

Further genes annotated to more specific terms (1):
- COL2A1 (collagen type II alpha 1 chain)

Term: thanatophoric dysplasia
An osteochondrodysplasia that results in short arms and legs with excess folds of skin.
Identifier: DOID:13481
Synonyms: Thanatophoric Dwarfism; Thanatophoric Dwarfisms; thanatophoric dysplasias; thanatophoric short stature
Parent terms: is a osteochondrodysplasia; is a achondroplasia; is a Infant, Newborn, Diseases; is a Congenital Limb Deformities
Child terms with annotated genes: Torrance type platyspondylic dysplasia (1)
